# RP3-325F22.3

Organism: Homo sapiens
Source: miEAA, NPInter mature

microRNAs (24):
- hsa-miR-106a-3p
- hsa-miR-106b-3p
- hsa-miR-130a-3p
- hsa-miR-130b-3p
- hsa-miR-20b-3p
- hsa-miR-301a-3p
- hsa-miR-301b-3p
- hsa-miR-302a-3p
- hsa-miR-302b-3p
- hsa-miR-302d-3p
- hsa-miR-302e
- hsa-miR-3666
- hsa-miR-372-3p
- hsa-miR-373-3p
- hsa-miR-4295
- hsa-miR-454-3p
- hsa-miR-519d-3p
- hsa-miR-520a-5p
- hsa-miR-520b-3p
- hsa-miR-520c-3p
- hsa-miR-520d-5p
- hsa-miR-520e-3p
- hsa-miR-526b-3p
- hsa-miR-93-3p
